Organism: Xenopus tropicalis
Source: Gene Ontology annotations
Aspect: molecular function
Evidence codes: IBA biological aspect of ancestor; IEA electronic annotation

Genes annotated directly (1):
- cryl1 (crystallin lambda 1): enables, IEA; IBA

GO term: L-gulonate 3-dehydrogenase activity
Catalysis of the reaction: L-gulonate + NAD+ = 3-dehydro-L-gulonate + H+ + NADH.
Identifier: GO:0050104
Parent terms: is a oxidoreductase activity, acting on the CH-OH group of donors, NAD or NADP as acceptor
